# TNFAIP3

Organism: Homo sapiens
Source: miEAA, miRTarBase mature

microRNAs (68):
hsa-miR-3679-3p, hsa-miR-29b-3p, hsa-miR-18a-5p, hsa-miR-374a-5p, hsa-miR-518f-5p, hsa-miR-4777-5p, hsa-miR-522-5p, hsa-miR-523-5p, hsa-miR-4709-3p, hsa-miR-4659b-3p, hsa-miR-586, hsa-miR-4670-3p, hsa-miR-518e-5p, hsa-miR-4659a-3p, hsa-miR-29a-3p, hsa-miR-5582-3p, hsa-miR-2278, hsa-miR-19a-5p, hsa-miR-19a-3p, hsa-miR-580-5p, hsa-miR-23c, hsa-miR-573, hsa-miR-6754-3p, hsa-miR-3185, hsa-miR-519b-5p,
hsa-miR-4667-3p, hsa-miR-520g-5p, hsa-miR-24-3p, hsa-miR-6837-3p, hsa-miR-130a-5p, hsa-miR-26b-5p, hsa-miR-125b-5p, hsa-miR-4729, hsa-miR-6826-3p, hsa-miR-548aj-3p, hsa-miR-21-5p, hsa-miR-548am-3p, hsa-miR-19b-3p, hsa-miR-519c-5p, hsa-miR-141-5p, hsa-let-7a-5p, hsa-miR-6795-3p, hsa-miR-5700, hsa-miR-23a-3p, hsa-let-7e-5p, hsa-miR-125a-5p, hsa-miR-6887-3p, hsa-miR-519a-5p, hsa-miR-23b-3p, hsa-miR-5692a,
hsa-miR-5093, hsa-miR-3658, hsa-miR-548ae-3p, hsa-miR-3688-3p, hsa-miR-520c-5p, hsa-miR-3616-5p, hsa-miR-548j-3p, hsa-miR-548ah-3p, hsa-miR-526a-5p, hsa-miR-505-3p, hsa-miR-412-3p, hsa-miR-518d-5p, hsa-miR-4635, hsa-miR-335-3p, hsa-miR-548aq-3p, hsa-miR-6875-3p, hsa-miR-6507-5p, hsa-miR-548x-3p
